# Cytokine receptor deficiency

Organism: Homo sapiens
Source: Enrichr library Rare Diseases AutoRIF Gene Lists
Set type: genes associated with a disease
Resource: https://amp.pharm.mssm.edu/geneshot/

Genes (100):
AHR, APC, APCS, APOE, BAX, BCL2L1, BCR, CASP1, CASP3, CASP8, CCL2, CCL21, CCL3, CCL4, CCL5, CCR1, CCR2, CCR5, CCR6, CCR7, CD14, CD19, CD27, CD28, CD34,
CD4, CD40, CD44, CD80, CD86, CSF3R, CX3CL1, CX3CR1, CXCL1, CXCL10, CXCL12, CXCL2, CXCL9, CXCR2, CXCR3, CXCR4, CXCR5, EPO, FADD, FAS, FOXP3, ICAM1, IFNAR1, IKBKB, IL10,
IL12RB1, IL13, IL15, IL17A, IL17C, IL18, IL21, IL21R, IL27, IL2RA, IL2RG, IL33, IL33R, IL6, IRAK2, JAK2, KIT, LDLR, MIP, MYD88, NLRP3, NOS2, RAG1, RAG2, SMAD2,
SMAD3, SOCS1, SOCS3, SRC, STAT1, STAT3, STAT6, TBX21, TG, TGFB1, TGFBR2, TLR2, TLR3, TLR4, TLR7, TLR9, TNF, TNFRSF11A, TNFRSF11B, TNFRSF13B, TNFRSF1A, TNFRSF4, TNFSF10, TNFSF11, TRAF6
